Organism: Homo sapiens
Source: Gene Ontology annotations (part 2 of 2)
Aspect: biological process
Evidence codes: EXP inferred from experiment; IBA biological aspect of ancestor; IDA direct assay; IEA electronic annotation; IGI genetic interaction; IMP mutant phenotype; IPI physical interaction; ISS sequence or structural similarity; NAS non-traceable author statement; TAS traceable author statement

Genes annotated directly, continued:
- RIF1: involved in, ISS (has input ZSCAN4); IEA
- RITA1: involved in, TAS PMID:21102556
- RNF2: involved in, IMP (has input TFCP2) PMID:18629613; ISS
- RORC: involved in, IDA (has input FOXP3) PMID:20427770
- RPL10: involved in, IMP PMID:10508860
- RPL23: involved in, IMP PMID:19160485
- RPS14: involved in, IDA PMID:7867928
- RREB1 (ras responsive element binding protein 1): involved in, IMP (occurs in erythroid lineage cell; has input ENSEMBL:ENST00000252951; occurs in erythroid lineage cell; has input ENSEMBL:ENST00000251595) PMID:20133935; IEA
- RXRA: involved in, IDA (has input CYP27B1) PMID:17426122
- SALL1: involved in, IDA PMID:16443351; IEA
- SAP130: involved in, IMP PMID:22783022; NAS PMID:22865885; NAS PMID:9651585; IBA
- SAP30: involved in, NAS PMID:22865885; IDA PMID:9651585; NAS PMID:9651585
- SAP30L: involved in, IDA PMID:18070604; NAS PMID:22865885; NAS PMID:9651585
- SARS1 (seryl-tRNA synthetase 1): involved in, IDA PMID:24940000
- SATB1: acts upstream of or within, IMP PMID:15851481 | involved in, IDA PMID:15851481; IDA PMID:33513338
- SCRT1: involved in, IDA PMID:11274425
- SDCBP (syndecan binding protein): involved in, IDA (has input TP53) PMID:15371445
- SDR16C5: involved in, IMP PMID:16691198
- SEMA4D: involved in, IMP PMID:22019888; ISS (part of semaphorin-plexin signaling pathway); IEA
- SFPQ: involved in, IGI with NONO PMID:15790595; IDA (has input TH) PMID:16731528; IMP PMID:22783022
- SFRP4: involved in, IDA (part of negative regulation of canonical Wnt signaling pathway) PMID:18945944
- SGF29: involved in, IDA PMID:18838386
- SHH: involved in, ISS (occurs in tooth bud; has input UniProtKB:Q9JHX2; occurs in tooth bud; has input UniProtKB:P11403; occurs in tooth bud)
- SIN3A: involved in, IMP (has input SOCS3) PMID:22783022; NAS PMID:22865885; NAS PMID:9651585; IBA
- SIN3B: involved in, NAS PMID:9651585; IBA
- SINHCAF: involved in, NAS PMID:22865885
- SIRT1: involved in, IDA PMID:11672523; IDA PMID:12535671; IDA PMID:15692560; IMP (part of negative regulation of androgen receptor signaling pathway) PMID:17505061; 4 more
- SIRT2: involved in, IDA PMID:18722353; IMP PMID:24681946; IEA
- SIRT6: involved in, IDA PMID:24043303; ISS; IBA; IEA
- SIRT7: involved in, IDA PMID:22722849; IEA
- SKI: involved in, IMP PMID:12435627; IDA PMID:17469184; IBA
- SKIL: involved in, IDA PMID:10531062; IDA (has input UniProtKB:P12979) PMID:16966324; IDA PMID:17469184; IBA
- SLA2: involved in, IDA PMID:11696592
- SMAD3: involved in, IMP PMID:14555988; IDA (has input PPP1R3G; part of transforming growth factor beta receptor signaling pathway) PMID:28467929; IDA PMID:8774881; IEA
- SMAD4: involved in, ISS (occurs in liver; has input BMP6); ISS (has input SLC40A1; occurs in duodenum; has input SLC11A2; occurs in duodenum; has input CYBRD1); ISS (occurs in cardiac muscle tissue; has input MYH7; occurs in cardiac muscle tissue; has input NPPA; occurs in cardiac muscle tissue); IEA
- SMAD7: involved in, IDA PMID:17438144
- SMARCA2: involved in, TAS PMID:17938176
- SMARCA4: involved in, TAS PMID:17938176; TAS PMID:19149898
- SMYD2: involved in, IMP PMID:17108971
- SNAI1: involved in, IDA (has input CDH1) PMID:11912130; IMP PMID:15314165; ISS
- SNAI2 (snail family transcriptional repressor 2): involved in, IDA PMID:10866665; IDA (has input CDH1) PMID:11912130; IDA (has input KRT8; has input KRT19) PMID:15737616; IDA (has input CDH1; causally upstream of negative regulation of cell-cell adhesion mediated by cadherin; negatively regulates cell adhesion mediator activity; part of negative regulation of cell adhesion molecule production; has input ITGA3) PMID:16707493; 2 more
- SNCA (synuclein alpha): involved in, TAS PMID:24252804
- SNW1: involved in, IDA PMID:14985122
- SOX11: involved in, IDA PMID:19808959; IBA; IEA
- SOX13: involved in, IMP PMID:20028982
- SOX15: involved in, IBA; ISS PMID:17363903
- SOX18: involved in, IDA PMID:22292085
- SOX4: involved in, IDA (part of negative regulation of myoblast differentiation) PMID:26291311; IBA
- SOX9: acts upstream of or within, IMP PMID:24014021 | involved in, IDA PMID:29503843; IBA
- SP100: involved in, IDA PMID:15247905
- SP2: involved in, IDA (has input NCBI_Gene:13026) PMID:10744779
- SPDEF: involved in, IDA PMID:21656828; IEA
- SPEN: involved in, IDA PMID:16287852
- SPI1: involved in, TAS PMID:10867017; IMP (happens during defense response to tumor cell; has input BCL2; happens during defense response to tumor cell; has input MCL1) PMID:28362429; ISS (occurs in neutrophil); IEA
- SRC: involved in, IMP (has input TERT; causally upstream of negative regulation of telomere maintenance) PMID:21531765
- SREBF2: involved in, IDA PMID:15358760; IDA (causally upstream of negative regulation of cholesterol efflux) PMID:15358760; IMP (has input LRP1; part of negative regulation of amyloid-beta clearance) PMID:19098903
- SSX1: involved in, IDA PMID:10072425
- STAT3: involved in, TAS PMID:8675499
- STRN3: involved in, IDA PMID:11570823
- SUDS3: involved in, IMP PMID:22783022; NAS PMID:22865885; NAS PMID:9651585; IBA
- SUFU: acts upstream of or within, IDA PMID:10564661 | involved in, TAS PMID:11001584; IEA
- SUMO1: involved in, IDA PMID:17264123
- SUPT4H1: involved in, IDA PMID:9450929; IDA PMID:9857195
- SUPT5H: involved in, IMP PMID:10075709; IDA PMID:9450929
- SUV39H1: acts upstream of or within, IMP PMID:21402781
- SUV39H2: acts upstream of or within, IMP PMID:21402781
- SUZ12: involved in, NAS PMID:29348366; NAS PMID:33514705; NAS PMID:35800061; IEA
- TADA3: involved in, IDA PMID:18838386
- TAF1 (TATA-box binding protein associated factor 1): involved in, IMP (has input CDKN1A; part of cellular response to UV; part of DNA damage response; has input UniProtKB:P47929; part of cellular response to UV) PMID:24289924
- TAF3: involved in, IDA PMID:18549481; IEA
- TAF7: involved in, IDA PMID:16407123
- TAF9B: involved in, IMP PMID:12837753
- TBL1X: involved in, IDA PMID:12628926; IBA
- TBL1XR1: involved in, IDA PMID:12628926; IBA
- TBX18: involved in, ISS (part of negative regulation of canonical Wnt signaling pathway)
- TBX2: involved in, IDA (has input CDKN2A; part of negative regulation of cellular senescence) PMID:11062467; IDA PMID:11111039; IMP (has input CDKN2A) PMID:12000749; IDA (has input ADAM10) PMID:30599067; 1 more
- TBX21: involved in, IDA (has input IL13) PMID:18504404
- TBX22: involved in, IDA PMID:17846996
- TBX3: involved in, IDA PMID:11689487; IMP (has input CDKN2A) PMID:12000749; IMP (occurs in heart; part of cardiac epithelial to mesenchymal transition) PMID:22130515; IEA
- TCERG1: involved in, IDA PMID:20956529
- TCF21: involved in, IDA PMID:12493738; IEA
- TCF3: involved in, IDA PMID:14576336
- TCF7L2: involved in, IDA PMID:12799378; IEA
- TCFL5: involved in, IDA (has input CD2) PMID:12923186
- TCP10L: involved in, IDA PMID:14586771
- TET1: involved in, NAS PMID:22865885
- TFAP2A: involved in, IMP PMID:11278550; IDA (has input MYC) PMID:20066163; IDA (has regulation target MYC) PMID:33000225; IDA PMID:8321221; 1 more
- TFAP2B: involved in, IDA (has input IGFBP5) PMID:7559606
- TFDP1: involved in, IDA PMID:9704927
- TFEC: involved in, IDA PMID:9256061
- TGIF1: involved in, IDA (has input DRD1) PMID:10764806; IMP (has input DRD1) PMID:10764806; IBA
- TGIF2: involved in, IMP PMID:22783022; IBA
- THAP1: involved in, IDA (has input TOR1A) PMID:20976771
- THAP11: involved in, IDA (has input MYC) PMID:19008924
- THAP5: involved in, IDA PMID:21110952
- THAP7: involved in, IDA PMID:15561719; IDA PMID:16195249
- TLE5: involved in, IMP PMID:10660609
- TMPRSS6: involved in, ISS (occurs in liver; has input TFRC)
- TNF: acts upstream of or within, IDA PMID:1618860 | involved in, IDA (has input ESR1; has input CRHBP) PMID:15345745
- TP53: involved in, IDA (has input BCL2) PMID:10329733; IDA PMID:15340061; ISS PMID:19749791
- TPR: involved in, IMP PMID:21613532
- TRAF6 (TNF receptor associated factor 6): involved in, IMP PMID:18093978
- TRIB1: involved in, IEA; ISS PMID:17724128
- TRIB3 (tribbles pseudokinase 3): involved in, IDA (has input TRIB3) PMID:15775988
- TRIM27: acts upstream of or within, IDA PMID:10976108 | involved in, IBA; IEA
- TRIM37: involved in, IDA PMID:25470042
- TRPS1: involved in, IDA PMID:12885770; IDA PMID:14680804; IDA (has input ZEB2) PMID:21673316
- TWIST1: involved in, IMP (has input CDKN2A) PMID:17690110; ISS (occurs in brown adipose tissue); IEA
- UBE2I: involved in, IMP PMID:19955185; TAS; IEA
- UHRF1: involved in, IDA PMID:21777816; IEA
- URI1: involved in, IDA PMID:12737519; IDA PMID:15367675; IDA PMID:21730289; IBA
- USP2: involved in, IMP PMID:17290220; IBA
- UXT: involved in, IDA PMID:21730289; IEA
- VDR (vitamin D receptor): involved in, IDA (has input CYP27B1) PMID:17426122; IBA
- VEGFA: involved in, IDA (has input NR2F2; occurs in coronary artery; occurs in endothelial cell) PMID:18093989
- VHL: involved in, IDA PMID:11641274; NAS PMID:28591624
- VPS72: involved in, TAS PMID:7702631
- VSX2: involved in, IDA PMID:15647262
- WDR5: involved in, IDA PMID:18838386
- WFS1: involved in, IDA PMID:20160352; IEA
- WT1: acts upstream of, IMP (has input MLH1; has input SIM1; has input TGFB2) PMID:23042785 | acts upstream of or within, IDA PMID:7585606 | involved in, IEA
- WWC1: involved in, IDA PMID:24682284; IEA
- WWC2: involved in, IDA PMID:24682284; IEA
- WWC3: involved in, IDA PMID:24682284; IEA
- WWP2: involved in, IMP PMID:19274063; IBA; IEA; ISS PMID:15047715
- XBP1: involved in, IDA PMID:16461360; IDA PMID:25239945; IDA PMID:25280941
- YAP1: involved in, IMP PMID:25849865
- YEATS2: involved in, IDA PMID:18838386
- YWHAZ: involved in, IDA PMID:21621563; IEA
- YY1: acts upstream of or within, IDA PMID:9857059 | involved in, IDA PMID:16260628; IDA PMID:1655281; IDA PMID:1946405; IEA
- ZBED2: involved in, IMP PMID:32385160; IBA
- ZBTB1: involved in, IDA PMID:20797634; IDA PMID:21706167; IBA
- ZBTB14: involved in, TAS PMID:8367294; IBA; IEA
- ZBTB16: involved in, IDA PMID:10688654; IDA PMID:12802276
- ZBTB18: involved in, IDA PMID:9756912; ISS; IEA
- ZBTB2: involved in, IDA (has input CDKN1A) PMID:19380588; IBA
- ZBTB21: involved in, IDA PMID:15629158
- ZBTB32 (zinc finger and BTB domain containing 32): involved in, IDA PMID:10572087; IBA
- ZBTB4: involved in, IDA PMID:16354688
- ZBTB5: involved in, IDA (has input CDKN1A) PMID:19491398
- ZBTB7A: involved in, IMP PMID:20812024
- ZBTB8A: involved in, IDA PMID:23329847
- ZC3H12A: involved in, IDA PMID:18178554
- ZEB1: involved in, TAS PMID:1840704; IDA (has input CDH5) PMID:23765923; IDA PMID:23814079; IEA
- ZEB2: involved in, IDA (has input TERT; part of cellular response to transforming growth factor beta stimulus) PMID:12837246; IDA (occurs in endothelial cell of umbilical vein; has input MEOX2) PMID:20516212; IMP (has input ZEB1) PMID:24769727
- ZFHX3: involved in, IDA PMID:11312261; IDA (has input AFP) PMID:11314020
- ZFP36: involved in, IMP (has input CCL3) PMID:21784977; IEA
- ZFPM1: involved in, IGI with GATA1 PMID:15920471; IBA; IEA
- ZFPM2: involved in, IDA PMID:10438528; IBA; IEA
- ZGPAT: involved in, IDA PMID:19644445; IBA
- ZHX1 (zinc fingers and homeoboxes 1): involved in, IDA PMID:17303076
- ZHX2: involved in, IDA PMID:12741956; IEA
- ZKSCAN3: involved in, IDA PMID:18940803
- ZMYM5: involved in, IDA PMID:17126306
- ZMYND8: involved in, IMP (happens during DNA damage response) PMID:25593309
- ZNF133: involved in, IDA PMID:7649249
- ZNF136: involved in, IDA PMID:7649249
- ZNF140: involved in, IDA (has input FCGR3B) PMID:11470777; IDA PMID:7649249
- ZNF141: involved in, IDA PMID:7649249; IEA
- ZNF148: involved in, IDA PMID:12771217; EXP PMID:9685330
- ZNF174: involved in, IDA PMID:7673192
- ZNF175: involved in, IDA PMID:17170456
- ZNF177: involved in, TAS PMID:8661005
- ZNF202: involved in, IDA (has input APOA1) PMID:10748193
- ZNF205: involved in, IMP PMID:22306510; IEA
- ZNF217: involved in, IDA PMID:17130829
- ZNF219: involved in, IDA PMID:14621294
- ZNF224: involved in, IDA (has input ALDOA) PMID:12527367
- ZNF239: involved in, IDA (has input RBP3) PMID:11278819
- ZNF254: involved in, TAS PMID:10585455
- ZNF263: involved in, IDA (has input FOXA1) PMID:19887448; IDA PMID:32051553; IMP PMID:32277030
- ZNF268: involved in, IDA PMID:12822888; IBA; IEA
- ZNF274: involved in, TAS PMID:10777669
- ZNF281: involved in, IDA PMID:10448078
- ZNF304 (zinc finger protein 304): involved in, IMP PMID:24623306; IEA
- ZNF345: involved in, TAS PMID:9278146
- ZNF350: involved in, IDA PMID:11090615
- ZNF354B: acts upstream of or within, ISS
- ZNF366: involved in, IDA PMID:17085477; IBA
- ZNF469: acts upstream of or within, IMP (part of regulation of extracellular matrix organization; occurs in fibroblast; part of regulation of extracellular matrix organization; occurs in cornea) PMID:21664999
- ZNF536: involved in, IDA PMID:19398580
- ZNF589: involved in, IDA PMID:12097288; IBA
- ZNF652: involved in, IDA PMID:18456661
- ZNF653: involved in, IDA PMID:12920234
- ZNF675 (zinc finger protein 675): involved in, IDA PMID:11751921; IEA
- ZNF683: involved in, IDA PMID:26179882
- ZNF692: involved in, IDA (has input PCK1) PMID:17097062
- ZNF746: involved in, IDA (has input PPARGC1A) PMID:21376232; IBA; IEA
- ZNF750: involved in, IDA (has input SNAI1; part of negative regulation of epithelial to mesenchymal transition) PMID:32042337
- ZNF76: involved in, IDA PMID:15280358; IDA PMID:16337145

Genes annotated directly: involved in, IEA (140):
ZNF92, CEBPG, ZNF667, ASCL3, TBX15, ZC3H6, TFAP2C, ZNF493, ZNF558, HIPK2, MED13, ZNF429, ZNF678, PSEN1, ZNF485, ZNF93, ZNF695, ZNF25, FOXH1, ZNF225, ESRRA, HNF1A, VAX2, ISX, FOXP4,
ETV3, ZNF182, ZNF98, ZNF892, LMO4, VAX1, ZC3H4, CD36, ASCL5, IRX4, ZNF85, HOXA2, ZNF284, YBX3, NFATC2, ZNF595, SNAI3, CREB3L1, FOXS1, FOXR1, HCLS1, ZNF234, SP3, PROP1, ASCL4,
AHRR, PRRX1, HOXB8, FOXQ1, SAMD11, ZNF718, FOXP2, ZNF99, ZNF732, ZNF728, ZNF727, NACC1, ZNF530, FEZF2, IRF3, LEP, TRPV1, FOXK1, MLXIPL, PAX4, ZFP90, PCGF6, NELFE, NFE2L3, ZNF117,
MMP12, ZNF354C, ZNF512B, ZNF91, CEBPA, FBLN5, ZNF107, FEZF1, DUSP15, KLF16, FOXK2, TNFSF11, NCK2, ZNF729, ZNF668, ZNF132, POU1F1, ZNF726, HMX1, FERD3L, HDAC7, MSC, ZNF221, SMAD5, MXD3,
KLF3, NKX6-2, ZNF800, ZNF736, NFATC3, RFC1, SIK1, OVOL1, FOXP1, OVOL3, ZNF737, SP5, ZNF492, NFATC4, CHD5, ZNF528, XPO1, MNX1, ZNF189, ZC3H8, HINFP, CHD4, ANKRD1, NANOG, ZNF682,
ZNF724, TMBIM6, ZBTB7B, NKX3-2, FOXO1, ZNF155, ZNF208, SAMD7, CC2D1B, ZNF226, MSX1, TRPV4, GSC, ZNF816, DMBX1

Genes annotated directly: involved in, IBA (127):
- ATXN1 (ataxin 1)
- ATXN1L (ataxin 1 like)
- BCL6B (BCL6B transcription repressor)
- BCORL1 (BCL6 corepressor like 1)
- CABIN1 (calcineurin binding protein 1)
- DNAJB4 (DnaJ heat shock protein family (Hsp40) member B4)
- EHMT1 (euchromatic histone lysine methyltransferase 1)
- GATA2 (GATA binding protein 2)
- GATA3 (GATA binding protein 3)
- GATA4 (GATA binding protein 4)
- GATA5 (GATA binding protein 5)
- HELT (helt bHLH transcription factor)
- HES3 (hes family bHLH transcription factor 3)
- HES4 (hes family bHLH transcription factor 4)
- HES7 (hes family bHLH transcription factor 7)
- HIC2 (HIC ZBTB transcriptional repressor 2)
- INSM2 (INSM transcriptional repressor 2)
- KRABD1 (KRAB domain containing 1)
- KRABD4 (KRAB domain containing 4)
- KRABD5 (KRAB domain containing 5)
- LDB1 (LIM domain binding 1)
- LDB2 (LIM domain binding 2)
- LIN37 (lin-37 DREAM MuvB core complex component)
- LMCD1 (LIM and cysteine rich domains 1)
- MAEL (maelstrom spermatogenic transposon silencer)
- MAGEA10 (MAGE family member A10)
- MAGEA11 (MAGE family member A11)
- MAGEA12 (MAGE family member A12)
- MAGEA13P (MAGE family member A13, pseudogene)
- MAGEA3 (MAGE family member A3)
- MAGEA4 (MAGE family member A4)
- MAGEA6 (MAGE family member A6)
- MAGEA8 (MAGE family member A8)
- MAGEA9 (MAGE family member A9)
- MAGEB1 (MAGE family member B1)
- MAGEB10 (MAGE family member B10)
- MAGEB16 (MAGE family member B16)
- MAGEB17 (MAGE family member B17)
- MAGEB18 (MAGE family member B18)
- MAGEB2 (MAGE family member B2)
- MAGEB3 (MAGE family member B3)
- MAGEB4 (MAGE family member B4)
- MAGEB5 (MAGE family member B5)
- MAGEB6 (MAGE family member B6)
- MAGEB6B (MAGE family member B6B)
- MAGEC1 (MAGE family member C1)
- MAGEC2 (MAGE family member C2)
- MAGEC3 (MAGE family member C3)
- MAGED1 (MAGE family member D1)
- MAGED2 (MAGE family member D2)
- MAGED4 (MAGE family member D4)
- MAGEE1 (MAGE family member E1)
- MAGEE2 (MAGE family member E2)
- MAGEF1 (MAGE family member F1)
- MAGEH1 (MAGE family member H1)
- MAGEL2 (MAGE family member L2)
- MBD1 (methyl-CpG binding domain protein 1)
- MBD3 (methyl-CpG binding domain protein 3)
- MBD3L1 (methyl-CpG binding domain protein 3 like 1)
- MBD3L2 (methyl-CpG binding domain protein 3 like 2)
- MBD3L2B (methyl-CpG binding domain protein 3 like 2B)
- MBD3L3 (methyl-CpG binding domain protein 3 like 3)
- MBD3L4 (methyl-CpG binding domain protein 3 like 4)
- MBD3L5 (methyl-CpG binding domain protein 3 like 5)
- MIER1 (MIER1 transcriptional regulator)
- MIER2 (MIER family member 2)
- MIER3 (MIER family member 3)
- MTA1 (metastasis associated 1)
- MTA2 (metastasis associated 1 family member 2)
- MTA3 (metastasis associated 1 family member 3)
- NDN (necdin, MAGE family member)
- NR1H2 (nuclear receptor subfamily 1 group H member 2)
- NR1I2 (nuclear receptor subfamily 1 group I member 2)
- NR1I3 (nuclear receptor subfamily 1 group I member 3)
- NR2E1 (nuclear receptor subfamily 2 group E member 1)
- NSMCE3 (NSE3 component of SMC5/6 complex)
- PATZ1 (POZ/BTB and AT hook containing zinc finger 1)
- PCGF1 (polycomb group ring finger 1)
- PIAS3 (protein inhibitor of activated STAT 3)
- PLAGL1 (PLAG1 like zinc finger 1)
- RARA (retinoic acid receptor alpha)
- RARB (retinoic acid receptor beta)
- RIPPLY1 (ripply transcriptional repressor 1)
- RIPPLY2 (ripply transcriptional repressor 2)
- SKOR1 (SKI family transcriptional corepressor 1)
- SOX10 (SRY-box transcription factor 10)
- SOX12 (SRY-box transcription factor 12)
- SOX21 (SRY-box transcription factor 21)
- SOX3 (SRY-box transcription factor 3)
- SOX8 (SRY-box transcription factor 8)
- TBL1Y (transducin beta like 1 Y-linked)
- TGIF2LX (TGFB induced factor homeobox 2 like X-linked)
- TGIF2LY (TGFB induced factor homeobox 2 like Y-linked)
- THRA (thyroid hormone receptor alpha)
- THRB (thyroid hormone receptor beta)
- TRO (trophinin)
- ZBTB12 (zinc finger and BTB domain containing 12)
- ZBTB17 (zinc finger and BTB domain containing 17)
- ZBTB20 (zinc finger and BTB domain containing 20)
- ZBTB25 (zinc finger and BTB domain containing 25)
- ZBTB26 (zinc finger and BTB domain containing 26)
- ZBTB33 (zinc finger and BTB domain containing 33)
- ZBTB34 (zinc finger and BTB domain containing 34)
- ZBTB35 (zinc finger and BTB domain containing 35)
- ZBTB37 (zinc finger and BTB domain containing 37)
- ZBTB39 (zinc finger and BTB domain containing 39)
- ZBTB45 (zinc finger and BTB domain containing 45)
- ZBTB49 (zinc finger and BTB domain containing 49)
- ZBTB6 (zinc finger and BTB domain containing 6)
- ZNF134 (zinc finger protein 134)
- ZNF267 (zinc finger protein 267)
- ZNF33A (zinc finger protein 33A)
- ZNF33B (zinc finger protein 33B)
- ZNF473 (zinc finger protein 473)
- ZNF572 (zinc finger protein 572)
- ZNF600 (zinc finger protein 600)
- ZNF658 (zinc finger protein 658)
- ZNF658B (zinc finger protein 658B (pseudogene))
- ZNF688 (zinc finger protein 688)
- ZNF717 (zinc finger protein 717)
- ZNF747 (zinc finger protein 747)
- ZNF782 (zinc finger protein 782)
- ZNF808 (zinc finger protein 808)
- ZNF814 (zinc finger protein 814)
- ZNF836 (zinc finger protein 836)
- ZNF841 (zinc finger protein 841)
- ZNF845 (zinc finger protein 845)

Genes annotated directly: involved in, ISS; IEA (37):
COPS2, SOX30, SHOX2, FOXC1, ZNF608, MYT1L, FOXJ1, DLL4, PAF1, NIF3L1, PRDM12, PRNP, RTF1, ZFP92, CTR9, RALY, NKX6-1, ISL1, EOMES, TBX20, EFNA1, IMPACT, PAX6, FOXC2, TBX6,
JPH2, MOSPD1, RUNX3, NR4A3, MED1, CBFB, DMRT1, TSC22D4, CAV1, TCF23, ATF4, IGF2

Genes annotated directly: involved in, ISS; IBA; IEA (8):
- GLIS2 (GLIS family zinc finger 2)
- N4BP2L2 (NEDD4 binding protein 2 like 2)
- NR1H3 (nuclear receptor subfamily 1 group H member 3)
- OSR1 (odd-skipped related transcription factor 1)
- PER2 (period circadian regulator 2)
- PIAS1 (protein inhibitor of activated STAT 1)
- SOX1 (SRY-box transcription factor 1)
- ZBTB46 (zinc finger and BTB domain containing 46)

Genes annotated directly: involved in, ISS (31):
- AASS (aminoadipate-semialdehyde synthase)
- AMOTL2 (angiomotin like 2)
- DICER1 (dicer 1, ribonuclease III)
- FGFR2 (fibroblast growth factor receptor 2)
- GLIS1 (GLIS family zinc finger 1)
- GLIS3 (GLIS family zinc finger 3)
- HCFC1 (host cell factor C1)
- HCFC2 (host cell factor C2)
- IFNG (interferon gamma)
- KDM2B (lysine demethylase 2B)
- LEFTY1 (left-right determination factor 1)
- MDFI (MyoD family inhibitor)
- MLIP (muscular LMNA interacting protein)
- MYPOP (Myb related transcription factor, partner of profilin)
- NACA (nascent polypeptide associated complex subunit alpha)
- NR6A1 (nuclear receptor subfamily 6 group A member 1)
- NSD1 (nuclear receptor binding SET domain protein 1)
- PHF14 (PHD finger protein 14)
- RUNX1 (RUNX family transcription factor 1)
- SCRT2 (scratch family transcriptional repressor 2)
- STAT1 (signal transducer and activator of transcription 1)
- TBXT (T-box transcription factor T)
- TENM2 (teneurin transmembrane protein 2)
- TLE4 (TLE family member 4, transcriptional corepressor)
- TLE6 (TLE family member 6, subcortical maternal complex member)
- TNFRSF4 (TNF receptor superfamily member 4)
- TNFSF4 (TNF superfamily member 4)
- ZBED6 (zinc finger BED-type containing 6)
- ZGLP1 (zinc finger GATA like protein 1)
- ZNF431 (zinc finger protein 431)
- ZNF568 (zinc finger protein 568)

Genes annotated directly: involved in, ISS; IBA (9):
- HES5 (hes family bHLH transcription factor 5)
- OSR2 (odd-skipped related transciption factor 2)
- PER1 (period circadian regulator 1)
- PPARD (peroxisome proliferator activated receptor delta)
- RARG (retinoic acid receptor gamma)
- SAMD1 (sterile alpha motif domain containing 1)
- SOX14 (SRY-box transcription factor 14)
- SOX2 (SRY-box transcription factor 2)
- ZBTB10 (zinc finger and BTB domain containing 10)

Genes annotated directly: involved in, TAS (6):
PPM1A, SMURF2, TRIM33, UBE2D1, UBE2D3, USP9X

Genes annotated directly: involved in, IBA; IEA (6):
HES2, HES6, HEYL, NR1D2, RIPPLY3, SKOR2

Shown not to apply (1):
- ZNF683 : involved in, IDA PMID:26179882

Complexes and other annotated entities (65):
- AR-NR0B2 transcription regulation complex: involved in, IEA
- bZIP transcription factor complex, ATF2-JDP2: involved in, EXP PMID:11231009
- bZIP transcription factor complex, ATF3-ATF3: involved in, IDA PMID:7515060
- bZIP transcription factor complex, BACH1-MAF: involved in, NAS PMID:33897412
- bZIP transcription factor complex, BACH1-MAFB: involved in, NAS PMID:33897412
- bZIP transcription factor complex, BACH1-MAFF: involved in, NAS PMID:33897412
- bZIP transcription factor complex, BACH1-MAFG: involved in, NAS PMID:33897412
- bZIP transcription factor complex, BACH1-MAFK: involved in, NAS PMID:33897412
- bZIP transcription factor complex, BACH2-BACH2: involved in, NAS PMID:27052415
- bZIP transcription factor complex, BACH2-MAF: involved in, NAS PMID:27052415
- bZIP transcription factor complex, BACH2-MAFB: involved in, NAS PMID:27052415
- bZIP transcription factor complex, BACH2-MAFF: involved in, NAS PMID:27052415
- bZIP transcription factor complex, BACH2-MAFG: involved in, NAS PMID:27052415
- bZIP transcription factor complex, BACH2-MAFK: involved in, NAS PMID:27052415
- bZIP transcription factor complex, CEBPB-DDIT3: involved in, ISS
- c-MYC-BIN1 complex: involved in, IDA PMID:10412034
- E2F6-DP1 transcriptional repressor complex: involved in, IDA PMID:9704927
- FOXO3-MYC complex: involved in, IDA PMID:18393360
- FOXO3-YWHAZ complex: involved in, IDA PMID:21621563
- HOXC9-Geminin transcriptional repressor complex: involved in, IEA
- IL37-SMAD3 transcriptional repressor complex: involved in, IEA
- MAD-MAX transcriptional repressor complex: involved in, IDA PMID:10723141
- Menin-JUND transcription inhibition complex: involved in, IDA PMID:22327296
- MGA-MAX transcriptional repressor complex: involved in, NAS PMID:10601024
- MNT-MAX transcriptional repressor complex: involved in, IDA PMID:9184233
- MNT-MLX transcriptional repressor complex: involved in, NAS PMID:10593926
- MXD1-MLX transcriptional repressor complex: involved in, NAS PMID:10593926
- MXD4-MLX transcriptional repressor complex: involved in, NAS PMID:10593926
- Negative cofactor 2 transcriptional regulator complex: involved in, NAS PMID:11461703
- NF-kappaB transcription regulation complex, p50-p52: involved in, NAS PMID:30205516
- NF-kappaB transcription regulation complex, p50/p50: involved in, NAS PMID:30205516
- NF-kappaB transcription regulation complex, p52/p52: involved in, NAS PMID:30205516
- NR5A2-NR0B2 transcription regulation complex: involved in, IEA
- Polycomb repressive complex 2.1, EZH1-RBBP4-PCL1-EPOP variant: involved in, NAS PMID:35800061
- Polycomb repressive complex 2.1, EZH1-RBBP4-PCL1-PALI1 variant: involved in, NAS PMID:35800061
- Polycomb repressive complex 2.1, EZH1-RBBP4-PCL2-EPOP variant: involved in, NAS PMID:35800061
- Polycomb repressive complex 2.1, EZH1-RBBP4-PCL2-PALI1 variant: involved in, NAS PMID:35800061
- Polycomb repressive complex 2.1, EZH1-RBBP4-PCL3-EPOP variant: involved in, NAS PMID:35800061
- Polycomb repressive complex 2.1, EZH1-RBBP4-PCL3-PALI1 variant: involved in, NAS PMID:35800061
- Polycomb repressive complex 2.1, EZH1-RBBP7-PCL1-EPOP variant: involved in, NAS PMID:35800061
- Polycomb repressive complex 2.1, EZH1-RBBP7-PCL1-PALI1 variant: involved in, NAS PMID:35800061
- Polycomb repressive complex 2.1, EZH1-RBBP7-PCL2-EPOP variant: involved in, NAS PMID:35800061
- Polycomb repressive complex 2.1, EZH1-RBBP7-PCL2-PALI1 variant: involved in, NAS PMID:35800061
- Polycomb repressive complex 2.1, EZH1-RBBP7-PCL3-EPOP variant: involved in, NAS PMID:35800061
- Polycomb repressive complex 2.1, EZH1-RBBP7-PCL3-PALI1 variant: involved in, NAS PMID:35800061
- Polycomb repressive complex 2.1, EZH2-RBBP4-PCL1-EPOP variant: involved in, NAS PMID:35800061
- Polycomb repressive complex 2.1, EZH2-RBBP4-PCL1-PALI1 variant: involved in, NAS PMID:35800061
- Polycomb repressive complex 2.1, EZH2-RBBP4-PCL2-EPOP variant: involved in, NAS PMID:35800061
- Polycomb repressive complex 2.1, EZH2-RBBP4-PCL2-PALI1 variant: involved in, NAS PMID:35800061
- Polycomb repressive complex 2.1, EZH2-RBBP4-PCL3-EPOP variant: involved in, NAS PMID:35800061
- Polycomb repressive complex 2.1, EZH2-RBBP7-PCL1-EPOP variant: involved in, NAS PMID:35800061
- Polycomb repressive complex 2.1, EZH2-RBBP7-PCL1-PALI1 variant: involved in, NAS PMID:35800061
- Polycomb repressive complex 2.1, EZH2-RBBP7-PCL2-EPOP variant: involved in, NAS PMID:35800061
- Polycomb repressive complex 2.1, EZH2-RBBP7-PCL3-EPOP variant: involved in, NAS PMID:35800061
- Polycomb repressive complex 2.1,EZH2-RBBP4-PCL3-PALI1 variant: involved in, NAS PMID:35800061
- Polycomb repressive complex 2.1,EZH2-RBBP7-PCL2-PALI1 variant: involved in, NAS PMID:35800061
- Polycomb repressive complex 2.1,EZH2-RBBP7-PCL3-PALI1 variant: involved in, NAS PMID:35800061
- Polycomb repressive complex 2.2, EZH1-RBBP4 variant: involved in, NAS PMID:33514705
- Polycomb repressive complex 2.2, EZH1-RBBP7 variant: involved in, NAS PMID:33514705
- Polycomb repressive complex 2.2, EZH2-RBBP4 variant: involved in, NAS PMID:29348366
- Polycomb repressive complex 2.2, EZH2-RBBP7 variant: involved in, NAS PMID:29348366
- SIN3A histone deacetylase complex: involved in, NAS PMID:9651585
- SIN3A histone deacetylase complex, ES cell-specific variant: involved in, NAS PMID:22865885
- SIN3B histone deacetylase complex: involved in, NAS PMID:9651585
- VHL-Elongin C-Elongin B E3 ubiquitin ligase complex: involved in, NAS PMID:28591624

Further genes annotated to more specific terms (4):
- CC2D1A (coiled-coil and C2 domain containing 1A)
- ZNF451 (zinc finger protein 451)
- SCAF8 (SR-related CTD associated factor 8)
- SCAF4 (SR-related CTD associated factor 4)

GO term: negative regulation of transcription by RNA polymerase II
Any process that stops, prevents, or reduces the frequency, rate or extent of transcription mediated by RNA polymerase II.
Identifier: GO:0000122
Synonyms: down regulation of transcription from RNA polymerase II promoter; down-regulation of transcription from RNA polymerase II promoter; downregulation of transcription from RNA polymerase II promoter; inhibition of transcription from RNA polymerase II promoter; negative regulation of transcription from Pol II promoter; negative regulation of transcription from RNA polymerase II promoter
Parent terms: is a regulation of transcription by RNA polymerase II; is a negative regulation of DNA-templated transcription
Regulates: negatively regulates transcription by RNA polymerase II
Child terms with annotated genes: negative regulation of transcription initiation by RNA polymerase II (14); negative regulation of termination of RNA polymerase II transcription (2); negative regulation of snRNA transcription by RNA polymerase II (1)
